Organism: Homo sapiens
Source: CellMarker 2.0
Tissue: Brain
Condition: Brain cancer

Marker genes (6):
- P2RY12 (purinergic receptor P2Y12): review (PMID 33692572, 34539650)
- ADORA3 (adenosine A3 receptor): review (PMID 33692572)
- SALL1 (spalt like transcription factor 1): review (PMID 33692572, 34539650)
- BIN1 (bridging integrator 1): review (PMID 33692572)
- TMEM119 (transmembrane protein 119): review (PMID 34539650)
- CX3CR1 (C-X3-C motif chemokine receptor 1): review (PMID 34539650)

Cell type: Microglial cell, Brain, Brain cancer
Cell Ontology: CL:0000129
Papers: Multifaceted microglia - key players in primary brain tumour heterogeneity. Nature reviews. Neurology 2021 (PMID 33692572) | TAMs in Brain Metastasis: Molecular Signatures in Mouse and Man. Frontiers in immunology 2021 (PMID 34539650)
